# epithelium migration

Organism: Mus musculus
Source: Gene Ontology annotations
Aspect: biological process
Evidence codes: IMP mutant phenotype

The process in which the population of cells that make up an epithelium undergo directed movement.

Genes annotated directly (1):
- Grhl2 (grainyhead like transcription factor 2): involved in, IMP PMID:22955271

Further genes annotated to more specific terms (27):
- Actn4 (actinin alpha 4)
- Anln (anillin, actin binding protein)
- Apela (apelin receptor early endogenous ligand)
- Arsb (arylsulfatase B)
- Daam2 (dishevelled associated activator of morphogenesis 2)
- Fat2 (FAT atypical cadherin 2)
- Fermt1 (fermitin family member 1)
- Fgf8 (fibroblast growth factor 8)
- Kank1 (KN motif and ankyrin repeat domains 1)
- Kank2 (KN motif and ankyrin repeat domains 2)
- Kit (Kit proto-oncogene receptor tyrosine kinase)
- Krt16 (keratin 16)
- Krt2 (keratin 2)
- Lrg1 (leucine-rich alpha-2-glycoprotein 1)
- Ltb4r2 (leukotriene B4 receptor 2)
- Nanos1 (nanos C2HC-type zinc finger 1)
- Pkn1 (protein kinase N1)
- Pkn2 (protein kinase N2)
- Pkn3 (protein kinase N3)
- Ppard (peroxisome proliferator activator receptor delta)
- Ptpn11 (protein tyrosine phosphatase, non-receptor type 11)
- Rock1 (Rho-associated coiled-coil containing protein kinase 1)
- Smad4 (SMAD family member 4)
- Tesk1 (testis specific protein kinase 1)
- Tmigd1 (transmembrane and immunoglobulin domain containing 1)
- Wdpcp (WD repeat containing planar cell polarity effector)
- Zeb2 (zinc finger E-box binding homeobox 2)

Identifier: GO:0090132
Parent terms: is a tissue migration
Child terms with annotated genes: epithelial cell migration (25); mesendoderm migration (2)
